# negative regulation of reverse cholesterol transport (GO:1903063)

Organism: Homo sapiens
Source: miEAA, GO Annotations mature

microRNAs (3):
hsa-miR-144-3p, hsa-miR-19b-3p, hsa-miR-33a-5p
